cellular potassium ion homeostasis
Homo sapiens, Harmonizome dataset GO Biological Process Annotations

Any process involved in the maintenance of an internal steady state of potassium ions at the level of a cell. (Gene Ontology, GO_0030007)

Link: http://amigo.geneontology.org/amigo/term/GO:0030007
Set type: biological process
Association: gene-biological process associations from curated gene annotations
Measurement: association by literature curation

Genes (9):
ATP1A1 ATP1A2 ATP1A3 ATP1B1 ATP1B2 ATP1B3 CAMK2D KCNJ2 KCNMA1
